# chronic urticaria

Organism: Rattus norvegicus
Source: Rat Genome Database disease ontology annotations
Evidence codes: ISO sequence orthology

An urticaria that is characterized by the presence of urticaria for a period exceeding 6 weeks, assuming symptoms for most days of the week.

Genes annotated directly (2):
- Tert (telomerase reverse transcriptase): ISO from ClinVar PMID:15814878
- Tnfrsf13b (TNF receptor superfamily member 13B): ISO from ClinVar PMID:16007086

Further genes annotated to more specific terms (2):
Irf2bpl, Phip

Identifier: DOID:0080747
Synonyms: autoimmune urticaria; chronic autoimmune urticaria
Parent terms: is a urticaria
Child terms with annotated genes: chronic spontaneous urticaria (2)
